Organism: Homo sapiens
Source: miEAA, miRPathDB GO Biological process mature

microRNAs (2):
hsa-miR-29b-1-5p, hsa-miR-630

microRNA set: negative regulation of receptor signaling pathway via STAT
